Organism: Drosophila melanogaster
Source: Gene Ontology annotations
Aspect: biological process
Evidence codes: IMP mutant phenotype

Genes annotated directly (1):
- Ubqn (Ubiquilin): involved in, IMP PMID:17704509

Further genes annotated to more specific terms (4):
aph-1 Nct pen-2 Psn

GO term: amyloid precursor protein metabolic process
The chemical reactions and pathways involving amyloid precursor protein (APP), the precursor of amyloid-beta, a glycoprotein associated with Alzheimer's disease.
Identifier: GO:0042982
Synonyms: amyloid precursor protein metabolism; APP metabolic process; APP metabolism
Parent terms: is a protein metabolic process
Child terms with annotated genes: amyloid precursor protein catabolic process (4)
